RNA Polymerase II, Holoenzyme (GO:0016591)
Homo sapiens, Enrichr library GO Cellular Component 2026

Set type: genes annotated to a Gene Ontology cellular component
Resource: http://www.geneontology.org/

Genes (81):
- TAF4 (TATA-box binding protein associated factor 4)
- POLR2B (RNA polymerase II subunit B)
- TUFT1 (tuftelin 1)
- SUPT3H (SPT3 homolog, SAGA and STAGA complex component)
- TAF11L5 (TATA-box binding protein associated factor 11 like 5)
- GTF2H5 (general transcription factor IIH subunit 5)
- POLR2J3 (RNA polymerase II subunit J3)
- GTF2F1 (general transcription factor IIF subunit 1)
- TAF11L14 (TATA-box binding protein associated factor 11 like 14)
- TCEA1 (transcription elongation factor A1)
- POLR2F (RNA polymerase II, I and III subunit F)
- TAF11 (TATA-box binding protein associated factor 11)
- TAF9 (TATA-box binding protein associated factor 9)
- TAF11L4 (TATA-box binding protein associated factor 11 like 4)
- TAF3 (TATA-box binding protein associated factor 3)
- POLR2M (RNA polymerase II subunit M)
- TAF11L9 (TATA-box binding protein associated factor 11 like 9)
- POLR2J (RNA polymerase II subunit J)
- POLR2D (RNA polymerase II subunit D)
- TAF11L10 (TATA-box binding protein associated factor 11 like 10)
- GTF2H1 (general transcription factor IIH subunit 1)
- TAF11L11 (TATA-box binding protein associated factor 11 like 11)
- GTF2B (general transcription factor IIB)
- TAF11L13 (TATA-box binding protein associated factor 11 like 13)
- CDK7 (cyclin dependent kinase 7)
- GTF2A1L (general transcription factor IIA subunit 1 like)
- CDC73 (cell division cycle 73)
- GTF2H3 (general transcription factor IIH subunit 3)
- TAF1 (TATA-box binding protein associated factor 1)
- TAF10 (TATA-box binding protein associated factor 10)
- TAF1L (TATA-box binding protein associated factor 1 like)
- POLR2C (RNA polymerase II subunit C)
- TADA3 (transcriptional adaptor 3)
- MMS19 (MMS19 cytosolic iron-sulfur assembly component)
- GTF2H4 (general transcription factor IIH subunit 4)
- POLR2I (RNA polymerase II subunit I)
- POLR2L (RNA polymerase II, I and III subunit L)
- PEX2 (peroxisomal biogenesis factor 2)
- POLR2H (RNA polymerase II, I and III subunit H)
- POLR2K (RNA polymerase II, I and III subunit K)
- TAF11L7 (TATA-box binding protein associated factor 11 like 7)
- GTF2A2 (general transcription factor IIA subunit 2)
- GTF2A1 (general transcription factor IIA subunit 1)
- GTF2H2 (general transcription factor IIH subunit 2)
- GTF2F2 (general transcription factor IIF subunit 2)
- GTF2E1 (general transcription factor IIE subunit 1)
- TAF13 (TATA-box binding protein associated factor 13)
- PAF1 (PAF1 component of Paf1/RNA polymerase II complex)
- GTF2H2C (GTF2H2 family member C)
- TAF7 (TATA-box binding protein associated factor 7)
- TRRAP (transformation/transcription domain associated protein)
- CTR9 (CTR9 component of Paf1/RNA polymerase II complex)
- TAF5 (TATA-box binding protein associated factor 5)
- MNAT1 (MNAT1 component of CDK activating kinase)
- TAF4B (TATA-box binding protein associated factor 4b)
- POLR2E (RNA polymerase II, I and III subunit E)
- MYZAP (myocardial zonula adherens protein)
- KAT2A (lysine acetyltransferase 2A)
- TAF11L2 (TATA-box binding protein associated factor 11 like 2)
- TAF7L (TATA-box binding protein associated factor 7 like)
- TAF9B (TATA-box binding protein associated factor 9b)
- LEO1 (LEO1 component of Paf1/RNA polymerase II complex)
- TAF12 (TATA-box binding protein associated factor 12)
- SKIC8 (SKI8 subunit of superkiller complex)
- TAF11L3 (TATA-box binding protein associated factor 11 like 3)
- POLR2J2 (RNA polymerase II subunit J2)
- GTF2E2 (general transcription factor IIE subunit 2)
- TAF2 (TATA-box binding protein associated factor 2)
- ERCC3 (ERCC excision repair 3, TFIIH core complex helicase subunit)
- TAF5L (TATA-box binding protein associated factor 5 like)
- TAF6 (TATA-box binding protein associated factor 6)
- TAF11L8 (TATA-box binding protein associated factor 11 like 8)
- TAF8 (TATA-box binding protein associated factor 8)
- RTF1 (RTF1 homolog, Paf1/RNA polymerase II complex component)
- TAF11L6 (TATA-box binding protein associated factor 11 like 6)
- TAF11L12 (TATA-box binding protein associated factor 11 like 12)
- POLR2G (RNA polymerase II subunit G)
- TBP (TATA-box binding protein)
- CCNH (cyclin H)
- POLR2A (RNA polymerase II subunit A)
- ERCC2 (ERCC excision repair 2, TFIIH core complex helicase subunit)
